# cytoplasmic stress granule

Organism: Schizosaccharomyces pombe
Source: Gene Ontology annotations
Aspect: cellular component
Evidence codes: EXP inferred from experiment; IBA biological aspect of ancestor; IDA direct assay; IEA electronic annotation

A dense aggregation in the cytosol composed of proteins and RNAs that appear when the cell is under stress.

Genes annotated directly (34):
- puf2 (pumilio family RNA-binding protein Puf2): is active in, EXP PMID:32071154 | located in, IEA
- dcp2 (mRNA-decapping complex catalytic subunit Dcp2): is active in, IDA (existence overlaps cellular response to glucose starvation) PMID:23319050; IDA (existence overlaps cellular hyperosmotic salinity response) PMID:23319050
- gus1 (glutamate-tRNA ligase): is active in, EXP PMID:32071154 | located in, IEA
- tif471 (translation initiation factor eIF4G): is active in, IDA PMID:21098141; IDA (existence overlaps cellular response to salt stress) PMID:24818994; EXP PMID:32071154; IDA (existence overlaps cellular response to heat) PMID:32075773 | located in, IEA
- nxt3 (ubiquitin protease cofactor Nxt3): is active in, EXP (existence overlaps cellular response to glucose starvation) PMID:22328580; EXP PMID:32071154; IDA (existence overlaps cellular response to heat) PMID:40063661; IBA
- ubp3 (ubiquitin hydrolase Ubp3): is active in, EXP (existence overlaps cellular response to glucose starvation) PMID:22328580; EXP PMID:32071154; IDA (existence overlaps cellular response to heat) PMID:40063661
- dcp1 (mRNA-decapping complex regulatory subunit Dcp1): is active in, IDA (existence overlaps cellular response to glucose starvation) PMID:23319050; IDA (existence overlaps cellular hyperosmotic salinity response) PMID:23319050
- rps901 (40S ribosomal protein S9): is active in, EXP PMID:32071154
- rps2201 (40S ribosomal protein uS8): is active in, EXP PMID:32071154
- exo2 (exonuclease II Exo2): is active in, IDA (existence overlaps cellular response to glucose starvation) PMID:23319050; IDA (existence overlaps cellular hyperosmotic salinity response) PMID:23319050; IDA PMID:24755092
- asc1 (methionyl and glutamyl-tRNA synthetase cofactor): is active in, EXP (existence overlaps cellular response to heat) PMID:31285271; EXP PMID:32071154
- rps2501 (40S ribosomal protein eS25): is active in, EXP PMID:32071154
- ath1 (ataxin-2-like protein): is active in, EXP (existence overlaps cellular response to glucose starvation) PMID:22328580; EXP PMID:32071154; IBA
- cxr1 (splicing factor Cxr1): is active in, EXP (existence overlaps cellular response to glucose starvation) PMID:22328580; EXP PMID:32071154
- csx1 (RNA-binding protein Csx1): is active in, IDA PMID:21098141; EXP (existence overlaps cellular response to glucose starvation) PMID:22328580; EXP PMID:32071154
- sum1 (translation initiation factor eIF3i): is active in, EXP PMID:32071154
- cpn1 (caprin): is active in, IDA (existence overlaps cellular response to heat) PMID:40063661; IDA (existence overlaps cellular response to glucose starvation) PMID:40063661
- rps1402 (40S ribosomal protein uS11): is active in, EXP PMID:32071154
- edc3 (mRNA-decapping enhancer Edc3): is active in, IDA (existence overlaps cellular response to glucose starvation) PMID:23319050; IDA (existence overlaps cellular hyperosmotic salinity response) PMID:23319050
- pdc1 (protein pdc1): is active in, IDA (existence overlaps cellular response to glucose starvation) PMID:23319050; IDA (existence overlaps cellular hyperosmotic salinity response) PMID:23319050
- tif302 (translation initiation factor eIF3 core subunit b): is active in, IDA (existence overlaps cellular response to heat) PMID:20547592; EXP PMID:32071154; IDA (existence overlaps cellular response to heat) PMID:32075773
- vgl1 (vigilin): is active in, IDA (existence overlaps cellular response to heat) PMID:20547592; IDA (existence overlaps cellular response to glucose starvation) PMID:20547592; IDA (existence overlaps cellular response to osmotic stress) PMID:20547592; IDA (existence overlaps cellular response to arsenite ion) PMID:20547592; 2 more
- puf1 (RNA-binding protein): is active in, EXP PMID:32071154 | located in, IEA
- tif301 (translation initiation factor eIF3 core subunit a): is active in, IDA (existence overlaps cellular response to osmotic stress) PMID:21098141; EXP PMID:32071154
- tif45 (translation initiation factor eIF4E tif45): is active in, IDA (existence overlaps cellular response to heat) PMID:32075773
- moe1 (translation initiation factor eIF3d): is active in, EXP PMID:32071154
- puf4 (RNA-binding protein): is active in, EXP PMID:32071154
- pabp (major poly(A) binding protein Pabp/Pab1): is active in, IDA PMID:21098141; IDA (existence overlaps cellular response to heat) PMID:22172946; IDA (existence overlaps cellular response to heat) PMID:32075773; IBA | located in, IEA
- eti1 (protein eti1): is active in, IDA PMID:24755092
- sty1 (mitogen-activated protein kinase Sty1): is active in, EXP (existence overlaps cellular response to heat) PMID:32071154
- rar1 (methionine--tRNA (Met) ligase Rar1): is active in, EXP PMID:32071154 | located in, IEA
- ste13 (DExD/H-box ATP-dependent RNA helicase DHH1): is active in, IDA (existence overlaps cellular response to glucose starvation) PMID:23319050; IDA (existence overlaps cellular hyperosmotic salinity response) PMID:23319050; IBA | located in, IEA
- puf3 (pumilio family RNA-binding protein Puf3): is active in, EXP PMID:32071154
- ulp2 (SUMO deconjugating cysteine peptidase Ulp2): is active in, IDA (existence overlaps cellular response to salt stress) PMID:24818994

Genes annotated directly: is active in, IBA (7):
crp79, dbp5, dri1, nrd1, rnp24, slr1, tif1

Identifier: GO:0010494
Synonyms: cytoplasmic mRNP granule; stress granule
Parent terms: is a cytoplasmic ribonucleoprotein granule
